GO term: primary piRNA processing
Species: Rattus norvegicus
Database: Gene Ontology annotations
Description: The process involved in converting precursor piRNAs into non-overlapping, contiguous primary piRNAs (approximately 24-30-nt piRNAs with a preference for a 5' uridine (U) via the endonucleolytic activity of cytosolic PIWI. This may include pre-piRNA maturation of 3' ends by trimming and 2'-O-methylation.
Identifier: GO:0140990
Parent terms: is a piRNA processing
Aspect: biological process
Evidence codes: IBA biological aspect of ancestor; IEA electronic annotation; ISO sequence orthology

Genes annotated directly (2):
- Tdrd12 (tudor domain containing 12): involved in, IBA
- Piwil1 (piwi-like RNA-mediated gene silencing 1): involved in, IEA; ISO
